Organism: Homo sapiens
Source: Harmonizome dataset Pathway Commons Protein-Protein Interactions
Set type: interacting protein
Association: protein-protein associations from low-throughput or high-throughput protein-protein interaction data
Measurement: association by data aggregation

Genes (8):
RACK1, NFKBIA, MYOT, UBC, NMRK2, SNAPIN, ACTN2, ZFYVE9

Gene list: ST7
suppression of tumorigenicity 7. The gene for this product maps to a region on chromosome 7 identified as an autism-susceptibility locus. Mutation screening of the entire coding region in autistic individuals failed to identify phenotype-specific variants, suggesting that coding mutations for this gene are unlikely to be involved in the etiology of autism. The function of this gene product has not been determined. Transcript variants encoding different isoforms of this protein have been described. [provided by RefSeq, Jul 2008] (NCBI Entrez Gene Database, 7982)
Link: http://www.ncbi.nlm.nih.gov/gene/7982
